ZNF517 (zinc finger protein 517)
Homo sapiens, ChEA3 tissue library, endocrine glands

Content: genes co-expressed with the factor in samples of this tissue

Co-expressed genes (300):
TCP11L2, ZCWPW1, HMBS, SOX6, EFCAB8, SACK1E, PAX4, NPRL3, GPHA2, EPB42, CA8, UBBP5, SPTA1, SLC17A4, SMIM5, TMCC2, TTBK1, PHOSPHO1, AC004019.10, RPL12P30, CTC-756D1.1, CD46P1, RP11-791G16.2, CCDC174, TSPO2,
MEIKIN, TRIM10, BPGM, RP11-428F18.2, VN1R48P, RP11-76H14.2, MTCYBP22, RHAG, TRBV5-1, BTNL2, SEMG2, AC019129.1, CRIP3, COPS8P2, GS1-542M4.3, RP11-47F1.1, CR1L, ELOBP1, SMIM45, CCRL2, ABCC13, AC136612.1, ARG1, CTD-2313D3.1, HNRNPA1P41,
CT45A6, RP11-363H12.1, PDCL2, CIBAR1P1, RP11-700F16.2, NOL4, NLRP7, HIGD1AP16, RP11-42O15.2, FTLP15, DMRTB1, RAD17P1, AC005086.1, SULT1C5P, H3C4, SLC25A38P1, CLIC4P1, CYP4F62P, GYPB, RP11-147K6.1, KLHL34, PTGES3P3, EEF1A1P27, FTH1P20, RP11-350E12.5,
FRG1FP, ESX1, SERPINI1, ABCG2, HOXB5, DPCD, AIRE, ACHE, ST6GALNAC1, TMCO5B, ZNF746, DPM2, IPO8P1, RP11-64D22.1, SDCBPP3, RP1-102E24.1, LINC03040, ICAM4, H1-12P, GYPA, ZNF23, RP11-1018J11.1, RP11-347H15.5, HBM, NFE2,
FBXO9, RPL7P24, RPLP0P7, SLC22A4, TUSC2, ERICH3, GPR22, ACTG1P21, AL031664.1, GRAP2, CYP1A2, ZMYM6, MIGA1, TMIE, YPEL3, ERMAP, DYDC2, RP11-270C12.3, RP11-402J6.3, ASAH2, BHMT, RSPH9, SEPSECS, NKD2, LYL1,
RP1-99E18.2, NPM1P39, LENG1, IBA57, CISD2, GIP, CEACAM22P, RP11-571F15.2, AC074121.4, VCF2, FECH, IKZF4, SHD, FAM182B, RPL30P4, PDCD2, TMEM200B, SORBS1, NKPD1, PPIAP31, NPM1P25, NDUFB4P11, ZNRD2, ACTBP1, SLC6A9,
MAU2, H2AZP3, HSD17B10, ELAVL3, HECTD3, AC007040.11, CT47A12, IQCF1, RP11-55K22.2, HOXB13, AC074141.3, RP11-364B6.2, RP11-134E15.2, GABARAPL2, NPFF, SMIM1, AHSP, XPO7, GSKIP, PIM1, OR8B5P, LRRC56, VWCE, FAM162B, RP11-82H13.2,
ZNF560, SIRT7, AC092155.1, RPL13AP25, RBM38, INTS6L, RBP7, ACSL6, AL513412.1, ERICH1, RPLP1P6, TCEAL6, LCA5L, RPS3AP25, GAB1, CYP4X1, ARK2C, RP11-218E15.1, UPK1B, MLLT3, MPP1, WDR46, IGSF9, ANKRD9, TUBBP6,
CNNM1, MOB1B, SLC8A2, MAP2K3, GID8, CAGE1, RP11-466F5.6, RP11-468E2.4, RP3-507I15.1, TNRC18P3, CHURC1-FNTB, ATOSB, CNIH4, RAB3IL1, GATA1, USP15, CDC42EP4, RNF19A, CNTD1, ZNF732, SEC62, AGAP14P, NMUR1, HERC2P9, WAS,
GPR146, CHURC1, CCNYL2, RP3-468K18.7, DPEP3, PPP3CB, TBCC, DCTN2, CCDC13, E2F3P2, RNF8, ARL4AP1, RPL31P11, GYPE, PPP2R2C, MORN4, RP3-454G6.2, RTCB, AOC1, RP11-254A17.1, PKIB, CTD-3092A11.1, GPC2, TPRXL, TMEM52B,
PPIAL4G, CNGB1, RAD23A, PLA2G7, ZNF98, ZNF501, LRRC19, OR4A14P, HBQ1, USP32P2, USP6, USP48, RSRC2, NFIX, RP13-492C18.2, RP11-548H18.2, MYH6, TAT, KSR2, ZNF80, ZNF487, CCDC66, RSAD2, NPIPB11, LST1,
BMP2K, PCDHB2, ZNF581, IRF2BP1, TERF2IP, WIPI2, ANK1, NUDT11, SLC4A1, TBC1D20, BCKDHB, RANBP10, ZNF534, OSBP2, ELOA2, YIPF6, MUTYH, DCAF12, F2RL2, TMEM131L, CENPS-CORT, PRR5-ARHGAP8, PSTPIP1, CD300E, NEDD8-MDP1
